Organism: Homo sapiens
Source: Enrichr library Enrichr Users Contributed Lists 2020
Set type: gene lists contributed by users
Resource: https://maayanlab.cloud/Enrichr

Genes (127):
ABCA8 ABCC3 ACADL ADAMTSL3 ADGRL2 ADH1A ADH1B ADH1C AGER AGTR1 AQP4 ARHGAP6 BCHE CA4 CALCRL CAV1 CAV2 CD300LG CD36 CDH5 CDO1 CEACAM1 CEACAM5 CEACAM6 CEACAM7
CFD CHRDL1 CLDN18 CLDN5 CLIC5 COL10A1 COL11A1 COL1A1 COMP CP CPB2 CRABP2 CXCL1 CXCL13 CXCL14 CXCL2 CXCL3 CXCR2 CYP4B1 DACH1 DEFA5 EDNRB EXOSC7 FABP4 FAM107A
FHL1 FILIP1 FMO2 FOSB FOXF1 GLB1L3 GOLM1 GPM6A GPM6B GREM1 GRK5 HBA1 HBA2 HBB HBD HBEGF HCAR2 HCAR3 HS6ST2 IGSF10 IL33 IL33R IL6 KANK3 KCNK3
KL LDB2 LRRN3 MFAP4 MME MMP1 MMP11 MMP12 MMRN1 MS4A15 PIP5K1B PPBP PROM2 PSG1 PSG3 PSG4 PSG6 PSG7 PSG8 PSG9 RAMP3 S100A8 SCEL SCGB1A1 SENP1
SENP3 SFTPC SFTPD SGCG SLC6A4 SOCS2 SOSTDC1 SPINK1 SPOCK2 SPP1 SPTBN1 SULF1 SUMO1 SUMO2 SUMO3 TAL1 TCF21 TEK TGFBR3 THBD THBS2 TNNC1 TOP2A TOX3 UPK3B
WIF1 ZBTB16

Gene set: Lung
